17676974-TableS5
Mus musculus, Enrichr library GeneSigDB

Study: PMID:17676974
Set type: gene signatures transcribed from tables of published papers
Resource: https://pubmed.ncbi.nlm.nih.gov/22110038/

Genes (356):
Dcun1d1, Dera, Cdk5rap1, Clta, Drg1, Psmc2, Stmn1, Vldlr, Surf4, Ada, Polr1b, Antxr2, Tmpo, Scp2, Serinc1, CT009754.1, Fgl2, Ppm1a, Stt3b, Sos2, Sdc1, Col4a2, Rhoa, Mtap, Psat1,
Atf1, Kpna1, Rhob, Fuca2, Bcas2, Hdac2, Tspan13, Becn1, Cdyl, Lmna, Tnfsf13, Vamp2, Ccni, Serpinb1a, Galnt11, SNORA66, Styx, Selenon, Ivd, Fcho1, Ctsd, Ppp4c, Bpgm, Nhp2, Eng,
Krt8, Usp33, Lgals3bp, Ggh, Rnf115, Alyref, Cdk4, Eprs1, Ubxn2a, Pde7a, Nusap1, Tsc22d3, Dnajb6, Rpn2, Acaa2, Tmem192, Nfe2, Laptm4b, Tyms, Mcm6, Sacs, Psmc6, Psmb4, Slc16a1, Entpd5,
Foxa3, BC013529, Zfp787, Rbm22, Uchl5, Gtf2h4, Ptpa, Arl6ip1, Nherf1, Psmc4, Jade1, Slc75a1, Ube2r2, Echs1, Rbm39, Utp18, Ywhae, Rad21, Hnrnpr, BC005624, Jak1, Ccpg1, Prr3, Rnf214, Derl1,
AC102488.1, H2-L, H2-T10, Map2k5, Pnrc2, Arl3, Slc1a5, Fto, Snx5, Pink1, Pcdh7, Dpagt1, Ilrun, Zc3hc1, Map4k4, Mgat4b, Asrgl1, Arih1, Tmem168, Arhgdia, Phb1, Prdx3, Taf4, Zfp622, Pdk1,
Ctsh, Mafk, Exosc1, Ucp2, Poldip2, RP23-365O6.1, Rps9, Stat5b, Lamp2, B3galnt2, Snap23, Nadk, Tspo, Bzw1, Parvg, Caprin1, Pex6, Smo, Cxcl1, RP23-460M19.1, Fkbp5, Rpa3, C1d, Metrnl, Riox2,
Tax1bp1, Fscn1, Usp25, Ctps1, Itsn1, Abi1, Wbp1l, Commd1, Psen1, Yaf2, Pttg1ip, Sec24d, St7, Arhgdib, Tspan5, Zfand2a, Slc10a3, Hnrnpab, Slain1, Rgs19, Erbin, Fbxo11, Gnptab, Zfp740, Myo1e,
Unk, Glrx3, Khdrbs1, Sdhc, Ran, Tnfrsf1b, Gatad2a, Mettl9, Vav1, Parp12, Pck2, Etaa1, Serinc3, Sin3a, Ugt1a1, Edem1, Spast, Fli1, Mipol1, Pcmtd2, Akirin1, Tmem123, Rap1b, Grk6, Rab24,
AK3L1, Papola, Gcnt1, Cops6, Ndfip1, Pacc1, Abhd14a, Cct6a, Sub1, Yes1, Akr1b1, Cyp4v3, Gmppb, Trim8, Smim7, Cnbp, Cast, Prpf4b, Srp54c, Sdhd, Spata13, Cat, P2ry14, Mtch1, Pole2,
Qser1, Zscan12, Galc, Ube2e2, Sfxn2, Nop16, Ndrg2, H2az1, Tex261, Phgdh, Sf3a1, Parn, Acaa1a, Pglyrp2, Pfkl, Ywhaq, Psma6, Nubp2, Asb13, Tle4, Tm6sf1, Cct2, Etfa, Cd34, Ppp1cc,
Tsr2, Gtpbp1, Paics, RP23-344H22.1, Syngr2, Dnaja3, Sgta, Dexi, Lgals9, Slc16a7, Stk24, Mmp2, Brcc3, Thbs1, Txnl1, Sgpp1, AC122503.1, Exosc9, Dmd, Rgcc, Plekhf2, Loricrin, Chchd6, Sesn1, Arl1,
Aldh2, Zfp654, Cklf, Clcn4, Mlf2, Acvr1, Acat1, Aktip, Arhgap9, Seh1l, Caap1, Smad7, Coro1c, Twf2, Psmf1, Ptpn6, 4933407I18Rik, Sil1, Elp3, Syk, Cxcr4, Zbtb14, Nop53, Prpf6, Pstpip1,
Trim37, Ciao2a, Naa15, Hexa, Rab22a, 9930111J21Rik1, Cyp2j9, Scarb1, Mir126a, Ube2m, Cables1, Stap1, Mgst2, Pkn1, Srsf3, Acyp1, Calm2, Foxn2, 2510039O18Rik, Zfand3, Ctc1, Wars1, Oxct1, Hnrnpdl, Fam43a,
Jagn1, Rpe, Cnot6l, Tspyl1, Eif5a, Elk3, Casp7, Lyl1, Chp1, Rabac1, Mtdh, Prxl2a, Gpr65, Tmed5, Vamp3, Btf3, Prdx4, Fech, Smad2, Pin1, Ddx3y, Aldoa, Npc1, Gtpbp4, Muc13,
Vapa, Mri1, Strbp, Jmjd8, Arf4, Ttc8
